# transmembrane signaling receptor activity

Organism: Escherichia coli K-12
Source: Gene Ontology annotations
Aspect: molecular function
Evidence codes: IBA biological aspect of ancestor; IEA electronic annotation; IMP mutant phenotype; TAS traceable author statement

Combining with an extracellular or intracellular signal and transmitting the signal from one side of the membrane to the other to initiate a change in cell activity or state as part of signal transduction.

Genes annotated directly (6):
- aer (aerotaxis receptor): enables, IMP PMID:10844669; IEA; IBA
- fecR (ferric citrate regulator FecR): enables, TAS PMID:12732308
- tap (methyl-accepting chemotaxis protein Tap): enables, IMP PMID:3520334; IEA; IBA
- tar (methyl-accepting chemotaxis protein Tar): enables, IMP PMID:333433; IEA; IBA
- trg (methyl-accepting chemotaxis protein Trg): enables, IMP PMID:370826; IMP PMID:8876172; IEA; IBA
- tsr (methyl-accepting chemotaxis protein Tsr): enables, IEA; IBA

Further genes annotated to more specific terms (1):
proV

Identifier: GO:0004888
Synonyms: transmembrane signalling receptor activity
Parent terms: is a signaling receptor activity
Child terms with annotated genes: osmosensor activity (1)
